Organism: Homo sapiens
Source: Harmonizome dataset CCLE Cell Line Proteomics
Set type: cell line
Association: gene-cell line associations by differential expression of genes across cell lines
Measurement: protein expression by mass spectrometry

Genes (307):
POGK, IFNAR1, AKAP10, TNFRSF10D, JUN, HSF1, SLC39A14, HEMK2, SASH3, PEX3, MPHOSPH6, MRPS25, PPT2, NOL4, RFXAP, MRPS18B, TMEM45B, BRMS1, SNX19, NUMB, NDUFB6, C2CD3, VCAM1, NUBPL, CLUH,
SCN11A, ERGIC1, LIAT1, TNK2, OTUD3, EMD, NUDT2, ZNRF1, PHC2, DOP1B, GPCPD1, ENOX1, KBTBD7, MBOAT1, GNAS, GMPR, RELB, INSL3, RNF2, PTBP3, NFATC2IP, COP1, RPL10A, JAM3, SMUG1,
H1-10, FAM219A, DNTTIP2, ORC2, OSBPL5, WDR76, KIAA0513, RUVBL1, LRP4, LRRC8B, WDR82, HSD17B8, ATP6V1A, LIMA1, TFPI2, CAB39, ARL1, STK16, PRCP, ATG2B, NTM, VAMP2, RPS2, PIK3C2B, KRT82,
PKM, ACD, TMEM167A, ASF1A, MITF, C5orf22, TOR2A, ELAPOR1, CNBP, RCE1, CCDC120, SEC16A, INAVA, HS1BP3, MAP3K11, GGA2, EIF4EBP2, GTPBP2, MBTD1, DDIT3, GPX3, NOAZFP, PARP1, SQOR, TRIM27,
ATP8A1, TRIM13, METTL18, GNPDA2, COX6A1, DHX38, CTDSPL, C9orf40, FLII, ZCCHC9, SEPTIN4, REXO2, PGM1, SUCLG1, GMNN, WDR37, RAB27A, HMBS, CORO7, XYLB, CASP8AP2, P3H3, RIGI, ANP32A, ATL1,
NME6, PPP2R2A, RAD23A, YJU2B, FBRSL1, EFCAB7, TUBGCP5, ATP6AP1, STON1, NADK2, TBCD, MTAP, ING5, DDX6, CBX4, CA9, RIN3, NIPAL1, EP400P1, TIMM10B, ENG, ADAT3, YIPF5, RFX7, RAB3A,
HNRNPF, CUEDC1, LRRC42, DPYSL5, RPL10, PLCD3, NUDT16, MRPS5, TMEM134, E2F5, MIB1, WASH2P, ZFYVE1, SRSF6, CAMKK2, POLG, SP2, NECTIN1, MACROH2A1, SIRT3, ATG4C, STEAP2, CMTR2, AHNAK, RPUSD2,
DNAJC14, CEP192, IQGAP3, RTN4IP1, COX7C, MFN2, LMAN2, LAPTM4B, CLASP2, ANKRD54, PLD2, KIAA0930, AGO3, ATXN7L3, PRPF38B, SERF2, CFL1, UBAP2L, DPEP1, DST, NHEJ1, WDR4, UBE2D4, ATAT1, UBR5,
EIF2S1, RNF114, DDX3X, CEP72, HMGN1, TWF2, DNAJC3, CFB, RAP2B, PWP2, PXN, SERPINB5, CNOT6L, ANO6, RBBP9, BICDL2, TFIP11, AIFM1, TRIM9, TBC1D17, GALNT10, MICAL2, TRAM1, SOX5, CIT,
SNU13, MXRA8, ACP3, NUFIP2, AP5M1, FAM111B, PTGR2, PSIP1, SEC31A, PGAP1, KLHL13, YTHDF2, PDZD11, TMT1A, BCL7A, ASAH1, EMC3, GCSH, NRDC, RTN4, SELENOK, FBXL12, PHC1, PHLPP1, ACAA1,
APOBEC3C, TRMT61B, AP2A2, PEX19, MRPL51, KCTD3, PLEKHG2, AP3S1, ABCC1, TRAF7, COQ6, GSTO1, CENPU, SGO2, RFX2, COX4I1, PI4K2A, VPS33B, IFRD1, RHOC, OSBPL2, PCBP2, CKMT1A, MTERF1, UXS1,
MAPKAPK3, TIMELESS, RBPJ, TNFRSF21, TAF5L, SETDB1, INTS13, SETD3, RBAK, FRMD5, C14orf93, RNF7, UNG, PEX6, MST1R, HDAC4, KDM5A, GRN, WDR43, CCDC92, LRRC45, CASP2, INTS12, CENPK, MAD2L1BP,
ASH2L, MYO5A, MDH1, B3GAT3, FGFR1OP2, PAFAH1B3, ENAH

Gene list: JHOS2_OVARY
High-Grade Serous Ovarian Cancer cell line (Cancer Cell Line Encyclopedia)
Link: https://depmap.org/portal/cell_line/JHOS2_OVARY
